mitogen-activated protein kinase kinase binding
Rattus norvegicus, Gene Ontology annotations

Binding to a mitogen-activated protein kinase kinase, a protein that can phosphorylate a MAP kinase.

Identifier: GO:0031434
Synonyms: MAPKK binding
Parent terms: is a protein kinase binding
Aspect: molecular function
Evidence codes: IBA biological aspect of ancestor; IEA electronic annotation; IMP mutant phenotype; IPI physical interaction; ISO sequence orthology

Genes annotated directly (12):
- Braf (B-Raf proto-oncogene, serine/threonine kinase): enables, IMP PMID:16508002
- Igbp1 (immunoglobulin binding protein 1): enables, IEA; ISO
- Ksr1 (kinase suppressor of ras 1): enables, IPI with Map2k2 PMID:16272159; IPI with Map2k1 PMID:16272159; IEA; ISO
- Ksr2 (kinase suppressor of ras 2): enables, IEA; ISO
- Map3k1 (mitogen-activated protein kinase kinase kinase 1): enables, IPI with Map2k7 PMID:16006144; IPI with Map2k1 PMID:16006144; IPI with RGD:1550208 PMID:7624324
- Map3k11 (mitogen-activated protein kinase kinase kinase 11): enables, IPI with Map2k7 PMID:14575811
- Mapk8ip1 (mitogen-activated protein kinase 8 interacting protein 1): enables, IPI with Map2k7 PMID:15816852; IPI with Map2k7 PMID:17348686
- Mapk8ip3 (mitogen-activated protein kinase 8 interacting protein 3): enables, IPI with Map2k4 PMID:16805806; IEA; ISO
- Nos1ap (nitric oxide synthase 1 adaptor protein): enables, IPI with Map2k3 PMID:23658158
- Raf1 (Raf-1 proto-oncogene, serine/threonine kinase): enables, IMP PMID:16508002
- Trib2 (tribbles pseudokinase 2): enables, IBA
- Trib3 (tribbles pseudokinase 3): enables, IBA

Genes annotated directly: enables, ISO (6):
- Arrb1 (arrestin, beta 1)
- Pin1 (peptidylprolyl cis/trans isomerase, NIMA-interacting 1)
- Trib1 (tribbles pseudokinase 1)
- Taok2 (TAO kinase 2)
- Ace (angiotensin I converting enzyme)
- Dab2ip (DAB2 interacting protein)
